GO term: negative regulation of peptidyl-serine phosphorylation
Species: Mus musculus
Database: Gene Ontology annotations
Description: Any process that stops, prevents, or reduces the frequency, rate or extent of the phosphorylation of peptidyl-serine.
Identifier: GO:0033137
Parent terms: is a negative regulation of protein phosphorylation; is a regulation of peptidyl-serine phosphorylation
Regulates: negatively regulates peptidyl-serine phosphorylation
Child terms with annotated genes: negative regulation of peptidyl-serine phosphorylation of STAT protein (1)
Aspect: biological process
Evidence codes: IDA direct assay; IGI genetic interaction; IMP mutant phenotype; ISO sequence orthology

Genes annotated directly (14):
- Ogt (O-linked N-acetylglucosamine (GlcNAc) transferase (UDP-N-acetylglucosamine:polypeptide-N-acetylglucosaminyl transferase)): involved in, ISO
- Grk2 (G protein-coupled receptor kinase 2): involved in, ISO
- Inpp5k (inositol polyphosphate 5-phosphatase K): acts upstream of or within, IMP PMID:18573875
- Rassf2 (Ras association (RalGDS/AF-6) domain family member 2): acts upstream of or within, ISO PMID:19962960
- Bdkrb2 (bradykinin receptor, beta 2): acts upstream of or within, IMP PMID:16571598
- Paqr3 (progestin and adipoQ receptor family member III): acts upstream of or within, ISO PMID:17724343
- Epm2a (epilepsy, progressive myoclonic epilepsy, type 2 gene alpha): acts upstream of or within, IMP PMID:18824542
- Inpp5j (inositol polyphosphate 5-phosphatase J): acts upstream of or within, IDA PMID:16280363; IMP PMID:16280363
- Bak1 (BCL2-antagonist/killer 1): acts upstream of or within, IGI with Bax (negatively regulates peptidyl-serine phosphorylation) PMID:15613488
- Pten (phosphatase and tensin homolog): involved in, ISO
- Hgf (hepatocyte growth factor): acts upstream of or within, IDA PMID:21072211
- Dmtn (dematin actin binding protein): involved in, IMP PMID:18505823
- Bax (BCL2-associated X protein): acts upstream of or within, IGI with Bak1 (negatively regulates peptidyl-serine phosphorylation) PMID:15613488
- Cnksr3 (Cnksr family member 3): involved in, IMP PMID:19567370

Further genes annotated to more specific terms (1):
- Gadd45a (growth arrest and DNA-damage-inducible 45 alpha)
